Organism: Homo sapiens
Source: miEAA, miRTarBase mature

microRNAs (20):
hsa-miR-1236-3p, hsa-miR-125a-5p, hsa-miR-155-5p, hsa-miR-16-5p, hsa-miR-17-3p, hsa-miR-192-5p, hsa-miR-193b-3p, hsa-miR-224-5p, hsa-miR-23b-3p, hsa-miR-30a-5p, hsa-miR-30b-5p, hsa-miR-30c-5p, hsa-miR-30d-5p, hsa-miR-30e-5p, hsa-miR-382-5p, hsa-miR-4453, hsa-miR-4495, hsa-miR-4538, hsa-miR-485-5p, hsa-miR-92a-3p

microRNA set: XPO1
